cellular response to tumor necrosis factor
Xenopus laevis, Gene Ontology annotations

Any process that results in a change in state or activity of a cell (in terms of movement, secretion, enzyme production, gene expression, etc.) as a result of a tumor necrosis factor stimulus.

Identifier: GO:0071356
Synonyms: cellular response to TNF
Parent terms: is a response to tumor necrosis factor; is a cellular response to cytokine stimulus
Child terms with annotated genes: tumor necrosis factor-mediated signaling pathway (5)
Aspect: biological process
Evidence codes: ISS sequence or structural similarity

Genes annotated directly: acts upstream of or within, ISS (5):
zfp36l2.L, smpd4.L, rela.L, chuk.S, zfp36l2.S

Further genes annotated to more specific terms (5):
foxo3.L, traf3.S, traf2.L, traf3.L, traf2.S
